Gene list: Ciliary base
Species: Homo sapiens
Database: Enrichr library Jensen COMPARTMENTS
Set type: proteins located in a subcellular compartment
Resource: http://compartments.jensenlab.org/

Genes (25):
- CFAP418 (cilia and flagella associated protein 418)
- CILK1 (ciliogenesis associated kinase 1)
- DISC1 (DISC1 scaffold protein)
- GLI1 (GLI family zinc finger 1)
- GLI2 (GLI family zinc finger 2)
- GLI3 (GLI family zinc finger 3)
- IFT122 (intraflagellar transport 122)
- IFT20 (intraflagellar transport 20)
- IFT38 (intraflagellar transport 38)
- IFT52 (intraflagellar transport 52)
- IFT54 (intraflagellar transport 54)
- MOK (MOK protein kinase)
- NEK8 (NIMA related kinase 8)
- NPHP4 (nephrocystin 4)
- ODAD2 (outer dynein arm docking complex subunit 2)
- PRKACA (protein kinase cAMP-activated catalytic subunit alpha)
- PRKACB (protein kinase cAMP-activated catalytic subunit beta)
- PRKACG (protein kinase cAMP-activated catalytic subunit gamma)
- PRKAR1A (protein kinase cAMP-dependent type I regulatory subunit alpha)
- PRKAR1B (protein kinase cAMP-dependent type I regulatory subunit beta)
- PRKAR2A (protein kinase cAMP-dependent type II regulatory subunit alpha)
- PRKAR2B (protein kinase cAMP-dependent type II regulatory subunit beta)
- RAB8A (RAB8A, member RAS oncogene family)
- SUFU (SUFU negative regulator of hedgehog signaling)
- TULP3 (TUB like protein 3)
